Organism: Homo sapiens
Source: PathWhiz, Enrichment Map gene sets

Genes (80):
- FAU (FAU ubiquitin like and ribosomal protein S30 fusion)
- RACK1 (receptor for activated C kinase 1)
- RPL10 (ribosomal protein L10)
- RPL10A (ribosomal protein L10a)
- RPL11 (ribosomal protein L11)
- RPL12 (ribosomal protein L12)
- RPL13 (ribosomal protein L13)
- RPL13A (ribosomal protein L13a)
- RPL14 (ribosomal protein L14)
- RPL15 (ribosomal protein L15)
- RPL17 (ribosomal protein L17)
- RPL18 (ribosomal protein L18)
- RPL18A (ribosomal protein L18a)
- RPL19 (ribosomal protein L19)
- RPL21 (ribosomal protein L21)
- RPL22 (ribosomal protein L22)
- RPL23 (ribosomal protein L23)
- RPL23A (ribosomal protein L23a)
- RPL24 (ribosomal protein L24)
- RPL26 (ribosomal protein L26)
- RPL27 (ribosomal protein L27)
- RPL27A (ribosomal protein L27a)
- RPL28 (ribosomal protein L28)
- RPL29 (ribosomal protein L29)
- RPL3 (ribosomal protein L3)
- RPL30 (ribosomal protein L30)
- RPL31 (ribosomal protein L31)
- RPL32 (ribosomal protein L32)
- RPL34 (ribosomal protein L34)
- RPL35 (ribosomal protein L35)
- RPL35A (ribosomal protein L35a)
- RPL36 (ribosomal protein L36)
- RPL36A (ribosomal protein L36a)
- RPL37 (ribosomal protein L37)
- RPL37A (ribosomal protein L37a)
- RPL38 (ribosomal protein L38)
- RPL39 (ribosomal protein L39)
- RPL4 (ribosomal protein L4)
- RPL41 (ribosomal protein L41)
- RPL5 (ribosomal protein L5)
- RPL6 (ribosomal protein L6)
- RPL7 (ribosomal protein L7)
- RPL7A (ribosomal protein L7a)
- RPL8 (ribosomal protein L8)
- RPL9P8 (ribosomal protein L9 pseudogene 8)
- RPLP0 (ribosomal protein lateral stalk subunit P0)
- RPLP1 (ribosomal protein lateral stalk subunit P1)
- RPLP2 (ribosomal protein lateral stalk subunit P2)
- RPS10 (ribosomal protein S10)
- RPS11 (ribosomal protein S11)
- RPS12 (ribosomal protein S12)
- RPS13 (ribosomal protein S13)
- RPS14 (ribosomal protein S14)
- RPS15 (ribosomal protein S15)
- RPS15A (ribosomal protein S15a)
- RPS16 (ribosomal protein S16)
- RPS17 (ribosomal protein S17)
- RPS18 (ribosomal protein S18)
- RPS19 (ribosomal protein S19)
- RPS2 (ribosomal protein S2)
- RPS20 (ribosomal protein S20)
- RPS21 (ribosomal protein S21)
- RPS23 (ribosomal protein S23)
- RPS24 (ribosomal protein S24)
- RPS25 (ribosomal protein S25)
- RPS26 (ribosomal protein S26)
- RPS27 (ribosomal protein S27)
- RPS28 (ribosomal protein S28)
- RPS29 (ribosomal protein S29)
- RPS3 (ribosomal protein S3)
- RPS3A (ribosomal protein S3A)
- RPS4X (ribosomal protein S4 X-linked)
- RPS5 (ribosomal protein S5)
- RPS6 (ribosomal protein S6)
- RPS7 (ribosomal protein S7)
- RPS8 (ribosomal protein S8)
- RPS9 (ribosomal protein S9)
- RPSA (ribosomal protein SA)
- UBA52 (ubiquitin A-52 residue ribosomal protein fusion product 1)
- VARS1 (valyl-tRNA synthetase 1)

Pathway: Protein Synthesis: Valine
Identifier: PW120528
